# nuclear export

Organism: Xenopus tropicalis
Source: Gene Ontology annotations
Aspect: biological process
Evidence codes: IBA biological aspect of ancestor; IEA electronic annotation

The directed movement of substances out of the nucleus.

Genes annotated directly (2):
- rita1 (RBPJ interacting and tubulin associated 1): acts upstream of or within, IEA | involved in, IBA
- lzts2 (leucine zipper, putative tumor suppressor 2): acts upstream of or within, IEA

Genes annotated directly: involved in, IBA (4):
drc5, ranbp1, ranbp2, rangap1

Further genes annotated to more specific terms (66):
nup188, ltv1, eif6, ranbp3l, xpo4, ranbp3, fmr1, xpot, npm1, strada, xpo1, mcm3ap, eny2, ddx39a, stradb, xpo7, nup133, pcid2, nol6, nup107, cchcr1, alyref, desi1, zc3h11a, nup88,
LOC100497901, ddx25, exd3, ddx19b, fyttd1, sdad1, sem1, nup214, nup62, xpo5.2, thoc2, LOC100490733, ncbp1, thoc1, ddx39b, iws1, nxf1, xpo6, nxt2, ran, nup155, nmd3, poldip3, sarnp, thoc3,
nup98, nup85, thoc7, thoc6, ncbp2, rae1, gle1, nup93, tpr, nup153, LOC100486598, lsg1, xpo5, phax, thoc5, nop9

Identifier: GO:0051168
Synonyms: export from nucleus; nucleus export; substance nuclear export
Parent terms: is a nucleocytoplasmic transport
Child terms with annotated genes: ribosomal subunit export from nucleus (10); RNA export from nucleus (48); protein export from nucleus (13)
